# SERALUTINIB

Organism: Homo sapiens
Source: DGIdb

Targets (4):
- CSF1R (colony stimulating factor 1 receptor): inhibitor; ChEMBL
- KIT (KIT proto-oncogene, receptor tyrosine kinase): inhibitor; ChEMBL
- PDGFRA (platelet derived growth factor receptor alpha): inhibitor; ChEMBL, GuideToPharmacology
- PDGFRB (platelet derived growth factor receptor beta): inhibitor; ChEMBL, GuideToPharmacology
